Disease: Treacher Collins syndrome
Species: Danio rerio
Database: Alliance of Genome Resources disease annotations
Description: A syndrome that is characterized by bilateral and symmetric downslanting palpebral fissures, malar hypoplasia, micrognathia, and external ear abnormalities.
Identifier: DOID:2908
Synonyms: Franceschetti syndrome; Mandibulofacial Dysostosis (MFD1); MFD1; TCS
Parent terms: is a autosomal dominant disease; is a syndrome; is a Mandibulofacial Dysostosis
Child terms with annotated genes: Treacher Collins syndrome 1 (1); Treacher Collins syndrome 2 (2); Treacher Collins syndrome 3 (1); Treacher Collins syndrome 4 (1)
Evidence codes: IEA electronic annotation; TAS traceable author statement

Associated genes (6):
- eftud2 (elongation factor Tu GTP binding domain containing 2): implicated, TAS (fn10a) PMID:27899647
- nolc1 (nucleolar and coiled-body phosphoprotein 1): implicated, TAS PMID:22295061; TAS PMID:27711076; TAS PMID:30849304
- polr1d (RNA polymerase I and III subunit D): implicated, TAS (hi2393Tg) PMID:27448281
- llcp (lisH-containing low complexity protein): implicated via orthology, IEA based on TCOF1 (Hsa), Tcof1 (Mmu)
- polr1b (RNA polymerase I subunit B): implicated, TAS PMID:31649276
- polr1c (RNA polymerase I and III subunit C): implicated, TAS PMID:26972049; TAS (hi1124Tg) PMID:26972049; TAS (hi1124Tg) PMID:27448281; 1 more
